Reis-Bucklers corneal dystrophy
Homo sapiens, GenCC gene-disease validity submissions

Identifier: MONDO:0012043

Genes (1):
- TGFBI (transforming growth factor beta induced): supportive (autosomal dominant, Orphanet) PMID:20360992; definitive (autosomal dominant, G2P) PMID:8136834 PMID:9054935
